ATP transmembrane transporter activity (GO:0005347)
Mus musculus, miEAA, GO Annotations indirect mature

microRNAs (13):
mmu-let-7b-5p, mmu-miR-10a-5p, mmu-miR-10b-5p, mmu-miR-1199-5p, mmu-miR-1839-5p, mmu-miR-1912-3p, mmu-miR-24-3p, mmu-miR-298-5p, mmu-miR-3095-3p, mmu-miR-339-5p, mmu-miR-340-5p, mmu-miR-709, mmu-miR-741-3p
